Cell type: Dendritic cell, Liver, Hepatocellular Cancer
Species: Homo sapiens
Database: CellMarker 2.0
Cell Ontology: CL:0000451
Papers: ncRNAs-mediated high expression of SEMA3F correlates with poor prognosis and tumor immune infiltration of hepatocellular carcinoma. Molecular therapy. Nucleic acids 2021 (PMID 34026328)
Tissue: Liver
Condition: Hepatocellular Cancer

Marker genes (6):
- CD1C (CD1c molecule): experiment (PMID 34026328)
- HLA-DPA1 (major histocompatibility complex, class II, DP alpha 1): experiment (PMID 34026328)
- HLA-DPB1 (major histocompatibility complex, class II, DP beta 1): experiment (PMID 34026328)
- HLA-DRA (major histocompatibility complex, class II, DR alpha): experiment (PMID 34026328)
- ITGAX (integrin subunit alpha X): experiment (PMID 34026328)
- NRP1 (neuropilin 1): experiment (PMID 34026328)
